Organism: Homo sapiens
Source: Enrichr library Rummagene transcription factors
Set type: gene sets mined from supplementary tables of open-access papers
Resource: https://rummagene.com/

Genes (31):
- ZNF706 (zinc finger protein 706)
- ZNF726 (zinc finger protein 726)
- ZNF729 (zinc finger protein 729)
- ZNF878 (zinc finger protein 878)
- ZNF90 (zinc finger protein 90)
- ZNF732 (zinc finger protein 732)
- ZNF711 (ZFX family zinc finger ZNF711)
- ZNF506 (zinc finger protein 506)
- ZNF880 (zinc finger protein 880)
- ZNF735 (zinc finger protein 735)
- ZNF716 (zinc finger protein 716)
- ZNF486 (zinc finger protein 486)
- ZNF490 (zinc finger protein 490)
- ZNF697 (zinc finger protein 697)
- ZNF707 (zinc finger protein 707)
- ZNF708 (zinc finger protein 708)
- ZNF728 (zinc finger protein 728)
- ZNF691 (zinc finger protein 691)
- ZNF679 (zinc finger protein 679)
- ZNF722 (zinc finger protein 722)
- ZNF710 (zinc finger protein 710)
- ZNF709 (zinc finger protein 709)
- ZNF718 (zinc finger protein 718)
- ZNF692 (zinc finger protein 692)
- ZNF7 (zinc finger protein 7)
- ZNF117 (zinc finger protein 117)
- ZNF595 (zinc finger protein 595)
- ZNF704 (zinc finger protein 704)
- ZNF696 (zinc finger protein 696)
- ZNF703 (zinc finger protein 703)
- KRABD5 (KRAB domain containing 5)

Gene set: PMC10247733-41408 2023 863 MOESM2 ESM.pdf-578-ZNF69 ZNF69
Study: PMC10247733
